right ventricle outflow part
Mus musculus, Alliance of Genome Resources curated wild-type expression

Identifier: EMAPA:37926
Parent terms: part of heart right ventricle
Aspect: anatomical structure

Genes expressed here (1):
- Scn5a (sodium channel, voltage-gated, type V, alpha): (TS28, immunohistochemistry) PMID:23872634
